Organism: Schizosaccharomyces pombe
Source: PomBase single-locus phenotype annotations

Genes whose perturbation gives this phenotype (1):
- aip1 (actin cortical patch component Aip1): aip1delta (deletion, cell growth assay) PMID:25451933

Phenotype: premature actomyosin contractile ring contraction with increased contraction rate
A cellular process phenotype observed in the vegetative growth phase of the life cycle in which actomyosin contractile ring contraction begins earlier than normal and the rate, or speed, of ring contraction is increased.
Identifier: FYPO:0007573
Synonyms: advanced actomyosin contractile ring contraction with increased contraction rate; premature actomyosin contractile ring constriction with increased constriction rate; premature actomyosin contractile ring constriction with increased rate of contraction; premature actomyosin contractile ring contraction with increased contraction rate during vegetative growth; premature contractile ring contraction with increased rate of contraction; premature cytokinetic contractile ring contraction with increased rate of contraction
Parent terms: is a premature actomyosin contractile ring contraction; is a increased rate of actomyosin contractile ring contraction
